Disease: developmental and epileptic encephalopathy 62
Species: Xenopus laevis
Database: Alliance of Genome Resources disease annotations
Description: A developmental and epileptic encephalopathy characterized by onset of refractory seizures in the first weeks or months of life, severe to profound developmental delay, hypotonia, and impaired motor and cognitive development that has material basis in heterozygous mutation in the SCN3A gene on chromosome 2q24.
Identifier: DOID:0080420
Synonyms: DEE62; early infantile epileptic encephalopathy 62; EIEE62; SCN3A-RELATED NEURODEVELOPMENTAL DISORDER
Parent terms: is a early infantile epileptic encephalopathy; is a autosomal dominant disease; is a developmental and epileptic encephalopathy
Evidence codes: IEA electronic annotation

Associated genes (2):
- scn3a.L (sodium channel, voltage gated, type III alpha subunit L homeolog): implicated via orthology, IEA based on SCN3A (Hsa)
- scn3a.S (sodium channel, voltage gated, type III alpha subunit S homeolog): implicated via orthology, IEA based on SCN3A (Hsa)
